GO term: Factor XII activation
Species: Bos taurus
Database: Gene Ontology annotations
Description: Any process that activates Factor XII (Hageman factor). Factor XII is a protein synthesized by the liver that circulates in an inactive form until it encounters collagen or basement membrane or activated platelets (as occurs at the site of endothelial injury). Factor XII then undergoes a conformational change (becoming factor XIIa), exposing an active serine center that can subsequently cleave protein substrates and activate a variety of mediator systems. Factor XII is a participant in the clotting cascade as well as the kinin cascade.
Identifier: GO:0002542
Synonyms: Hageman factor activation
Parent terms: is a regulation of acute inflammatory response; is a positive regulation of protein processing; part of plasma kallikrein-kinin cascade
Regulates: positively regulates activation of plasma proteins involved in acute inflammatory response
Aspect: biological process
Evidence codes: IEA electronic annotation

Genes annotated directly (1):
- F12 (coagulation factor XII): involved in, IEA
